DNA replication initiation
Homo sapiens, Harmonizome dataset GO Biological Process Annotations 2025

The process in which DNA-dependent DNA replication is started; this involves the separation of a stretch of the DNA double helix, the recruitment of DNA polymerases and the initiation of polymerase action. (Gene Ontology, GO_0006270)

Link: http://amigo.geneontology.org/amigo/term/GO:0006270
Set type: biological process
Association: gene-biological process associations from curated gene annotations
Measurement: association by literature curation

Genes (22):
- CDC34 (cell division cycle 34, ubiquitin conjugating enzyme)
- CDC45 (cell division cycle 45)
- CDC6 (cell division cycle 6)
- LRWD1 (leucine rich repeats and WD repeat domain containing 1)
- MCM10 (minichromosome maintenance 10 replication initiation factor)
- MCM3 (minichromosome maintenance complex component 3)
- MCM5 (minichromosome maintenance complex component 5)
- MCM7 (minichromosome maintenance complex component 7)
- NOC3L (NOC3 like DNA replication regulator)
- ORC3 (origin recognition complex subunit 3)
- ORC4 (origin recognition complex subunit 4)
- ORC5 (origin recognition complex subunit 5)
- ORC6 (origin recognition complex subunit 6)
- POLA1 (DNA polymerase alpha 1, catalytic subunit)
- POLA2 (DNA polymerase alpha 2, accessory subunit)
- PRIM1 (DNA primase subunit 1)
- PRIM2 (DNA primase subunit 2)
- PURA (purine rich element binding protein A)
- RPA4 (replication protein A4)
- SLC25A15 (solute carrier family 25 member 15)
- SLC25A2 (solute carrier family 25 member 2)
- TOPBP1 (DNA topoisomerase II binding protein 1)
